Organism: Danio rerio
Source: Gene Ontology annotations
Aspect: biological process
Evidence codes: IBA biological aspect of ancestor

Genes annotated directly (1):
- taf1b (TATA box binding protein (Tbp)-associated factor, RNA polymerase I, B): involved in, IBA

GO term: nucleolar large rRNA transcription by RNA polymerase I
The synthesis of the large ribosomal RNA (rRNA) transcript which encodes several rRNAs, e.g. in mammals 28S, 18S and 5.8S, from a nuclear DNA template transcribed by RNA polymerase I.
Identifier: GO:0042790
Synonyms: transcription of nuclear large rRNA transcript from RNA polymerase I promoter; transcription of nuclear rRNA large Pol I transcript; transcription of nucleolar large rRNA by RNA polymerase I
Parent terms: is a transcription by RNA polymerase I; is a rRNA transcription
